asphyxiating thoracic dystrophy
Homo sapiens, Rat Genome Database disease ontology annotations

A bone development disease characterized by skeletal abnormalities and resulting in difficulty in breathing caused by mutations that result in ciliopathy.

Identifier: DOID:0050592
Synonyms: asphyxiating thoracic dystrophy (ATD); Jeune's syndrome; Jeune syndrome; Jeune thoracic dysplasia; Jeune thoracic dystrophy; short rib-polydactyly syndrome
Parent terms: is a polydactyly; is a syndrome; is a osteochondrodysplasia; is a Multiple Abnormalities
Child terms with annotated genes: short-rib thoracic dysplasia 18 with polydactyly (1); short-rib thoracic dysplasia 19 with or without polydactyly (1); asphyxiating thoracic dystrophy 1 (8); asphyxiating thoracic dystrophy 2 (1); asphyxiating thoracic dystrophy 3 (9); asphyxiating thoracic dystrophy 4 (1); asphyxiating thoracic dystrophy 5 (1); short-rib thoracic dysplasia 7 with or without polydactyly (1); short-rib thoracic dysplasia 10 with or without polydactyly (3); short-rib thoracic dysplasia 6 with or without polydactyly (11); short-rib thoracic dysplasia 13 with or without polydactyly (1); short-rib thoracic dysplasia 8 with or without polydactyly (1); short-rib thoracic dysplasia 11 with or without polydactyly (1); short-rib thoracic dysplasia 14 with polydactyly (1); short-rib thoracic dysplasia 9 with or without polydactyly (2); Short-Rib Thoracic Dysplasia 17 with or without Polydactyly (1); Short-Rib Thoracic Dysplasia 20 with Polydactyly (2); Short-Rib Thoracic Dysplasia 15 with Polydactyly (1); Short-Rib Thoracic Dysplasia 16 with or without Polydactyly (1); Short-Rib Thoracic Dysplasia 21 without Polydactyly (1); Short-Rib Thoracic Dysplasia 22 without Polydactyly (1); Beemer-Langer syndrome (5)
Evidence codes: EXP inferred from experiment; IAGP association of genotype and phenotype; ISS sequence or structural similarity

Genes annotated directly (30):
- C2CD3 (C2 domain containing 3 centriole elongation regulator): IAGP from ClinVar PMID:25741868
- CEP120 (centrosomal protein 120): EXP from CTD
- COL2A1 (collagen type II alpha 1 chain): IAGP from ClinVar PMID:17078022
- DYNC2H1 (dynein cytoplasmic 2 heavy chain 1): EXP from CTD PMID:22499340; IAGP from ClinVar; IAGP from ClinVar PMID:16199547; 18 more
- DYNC2I1 (dynein 2 intermediate chain 1): EXP from CTD; IAGP from ClinVar PMID:25741868
- DYNC2I2 (dynein 2 intermediate chain 2): EXP from CTD; IAGP from ClinVar; IAGP from ClinVar PMID:25741868
- DYNC2LI1 (dynein cytoplasmic 2 light intermediate chain 1): EXP from CTD; IAGP from ClinVar PMID:26077881
- DYNLT2B (dynein light chain Tctex-type 2B): EXP from CTD
- EVC (EvC ciliary complex subunit 1): IAGP from ClinVar PMID:25741868
- EVC2 (EvC ciliary complex subunit 2): IAGP from ClinVar PMID:16199547; IAGP from ClinVar PMID:17024374; IAGP from ClinVar PMID:19251731; 1 more
- FGFR3 (fibroblast growth factor receptor 3): IAGP from ClinVar PMID:10; IAGP from ClinVar PMID:10053006
- IFT140 (intraflagellar transport 140): EXP from CTD; IAGP from ClinVar PMID:22503633
- IFT172 (intraflagellar transport 172): EXP from CTD; IAGP from ClinVar PMID:24140113
- IFT43 (intraflagellar transport 43): IAGP from ClinVar; IAGP from ClinVar PMID:21378380
- IFT52 (intraflagellar transport 52): EXP from CTD; IAGP from ClinVar; IAGP from ClinVar PMID:28492532
- IFT54 (intraflagellar transport 54): IAGP from ClinVar PMID:16199547; IAGP from ClinVar PMID:25741868; IAGP from ClinVar PMID:28492532
- IFT74 (intraflagellar transport 74): IAGP from ClinVar PMID:17576681; IAGP from ClinVar PMID:29068549
- IFT80 (intraflagellar transport 80): IAGP from ClinVar PMID:16199547; IAGP from ClinVar PMID:21227999; IAGP from ClinVar PMID:28492532
- INTU (inturned planar cell polarity protein): IAGP from ClinVar; IAGP from ClinVar PMID:25741868; IAGP from ClinVar PMID:28492532
- KIAA0586 (KIAA0586): EXP from CTD; IAGP from ClinVar PMID:25741868
- KIAA0753 (KIAA0753): IAGP from ClinVar PMID:29138412
- LBR (lamin B receptor): IAGP from ClinVar PMID:25741868; IAGP from ClinVar PMID:28492532
- NEK1 (NIMA related kinase 1): EXP from CTD PMID:21211617; IAGP from ClinVar; IAGP from ClinVar PMID:21211617; 4 more
- RAB34 (RAB34, member RAS oncogene family): IAGP from ClinVar PMID:25741868
- SBDS (SBDS ribosome maturation factor): IAGP from ClinVar PMID:12496757
- SMARCAD1 (SNF2 related chromatin remodeling ATPase with DExD box 1): ISS from MouseDO
- TRIM59-IFT80 (TRIM59-IFT80 readthrough (NMD candidate)): IAGP from ClinVar PMID:28492532
- TTC21B (tetratricopeptide repeat domain 21B): EXP from CTD; IAGP from ClinVar; IAGP from ClinVar PMID:16199547; 8 more
- WDR19 (WD repeat domain 19): IAGP from ClinVar; IAGP from ClinVar PMID:16199547; IAGP from ClinVar PMID:22019273; 3 more
- WDR35 (WD repeat domain 35): EXP from CTD; IAGP from ClinVar; IAGP from ClinVar PMID:22486404; 1 more

Genes annotated directly: IAGP from ClinVar (7):
CILK1, FLVCR1, FUZ, GRK2, IFT88, SLTM, TSLIG3C

Further genes annotated to more specific terms (9):
- AXIN2 (axin 2)
- BAG3 (BAG cochaperone 3)
- DYNC1H1 (dynein cytoplasmic 1 heavy chain 1)
- FGF4 (fibroblast growth factor 4)
- IFT81 (intraflagellar transport 81)
- KIF24 (kinesin family member 24)
- KRTCAP3 (keratinocyte associated protein 3)
- LOC126806174
- SCN1B (sodium voltage-gated channel beta subunit 1)
